Organism: Homo sapiens
Source: Harmonizome dataset CCLE Cell Line Proteomics
Set type: cell line
Association: gene-cell line associations by differential expression of genes across cell lines
Measurement: protein expression by mass spectrometry

Genes (351):
UTP11, TP53, NDUFB11, FIBP, ERCC1, CDC42EP3, TBC1D24, PNMA1, FHL1, AP3S2, TPM2, ORMDL2, LIG4, NEB, SEC62, SBDS, MVK, JADE3, RNPC3, PANX2, CCNDBP1, YIPF3, THOC7, BHLHE40, SLC2A3,
DFFA, DAPK1, POLR2L, HLA-C, ZNF114, POP1, RPL35, PEX6, EFCAB14, HSH2D, SKI, AGTRAP, NCR3LG1, MFN2, FLI1, SLC26A6, TRIP13, EXOSC9, WWTR1, AHCTF1, DYNC1I2, PEX7, NOB1, TRIM16, BAHD1,
GAPDH, RAB35, OS9, RNF181, BANF1, TUBA4A, ST7, CBFA2T2, ACTA2, CAPN7, PLSCR3, ANAPC1, NLE1, TRPV2, HAUS4, MOCS2, LARS2, FRAS1, DIAPH3, NOP56, PANK1, LMNA, TMEM223, ARAP3, RASAL2,
PRDM16, EEA1, HNRNPM, KPNA2, UBASH3B, MMAA, RUVBL2, PDCD10, GLT8D1, UBQLN2, GAPDHS, MDK, CDK10, IMPA2, GRB10, MBTPS1, DNAJC7, MREG, SLC25A3, TRPC4, VRK1, CDC23, UBAP2L, MAZ, MAVS,
PXN, POLA1, TTC5, GSTP1, RBM4, PTEN, ING4, NDC1, CNOT12, NCAM1, HSPA8, WIPI2, ACOT4, CLDN7, PARD6B, SYK, PHKA2, TBC1D17, MAP3K7, ARFGAP3, HLA-B, GTF2I, DOCK8, SNIP1, TIA1,
PPCDC, SPAG9, FGFR1, DDX6, TAF5, HNRNPA0, HTT, GUF1, TRIO, BSPRY, SPDL1, HIRA, MBLAC2, ARL4C, ULBP1, NQO1, LOX, TEX30, CCDC117, ZMYM3, HELZ2, HELLS, ARF4, OSGEP, TAP2,
IFIT5, B4GALT3, STXBP3, PRELID3B, LETMD1, SRBD1, USP5, HAGHL, KDM4B, SNRNP27, DNAJC15, RBL1, RELA, WDR36, IRF4, MAPRE2, DCTN3, HSPH1, COL1A1, SHROOM1, FRYL, SMARCC2, CASKIN2, INTS2, MYO19,
TBCK, NCAPG, FIZ1, ZBTB48, ARL1, TP53I3, BAZ2A, CPA4, ERH, MMACHC, COG3, VAMP2, SPOP, FMR1, FER, SIN3A, CDKN2AIP, PRPSAP2, MGAT4B, SAMM50, RAB21, FBXO45, GNB4, RABL2B, SURF6,
UNC5B, ATP9B, CLIC6, CPAP, RPS6KA6, DHX34, RER1, DGAT1, TJP2, PLEKHA5, TOMM20, TFAP2A, ECHS1, MANF, HBE1, CARMIL1, KRT17, LIFR, RIOX2, SLC39A10, STK26, ELP2, PIGK, RCC1, ELF1,
SCN11A, PHC3, THSD4, SOS1, COX7A2L, BUD31, HSP90B1, METTL13, LUM, ATP9A, TBCE, KPNB1, GNPAT, OPA3, PMF1-BGLAP, CHD1, RABGGTA, ATL2, DNAJA1, TCF25, HDAC9, TKFC, SRPK2, YEATS4, SUZ12,
RDH10, NAA50, MMP2, HUWE1, MAPK6, YTHDF1, TMEM214, TMEM11, MAD2L1, GPALPP1, C1GALT1C1, APBB1IP, FYN, KMO, RESF1, SRSF9, RALGAPB, MEIS1, EFHB, SYNJ2, APOBEC3A, MCM2, SAAL1, WDR73, SLC12A4,
SELENOH, SPP1, SART3, MTHFD2, AKAP9, KAT6A, NUP205, MRPS15, BAZ1B, EXOC2, CAND1, ITFG2, RNMT, DEK, USP36, SRI, ARHGAP17, RPS6KA2, PIAS1, NUP98, TRA2A, NR5A1, MACF1, TFAM, CCN2,
ATP2A2, ERBIN, SQSTM1, FASTKD2, MGAT2, NUBP1, PPP1R8, PRR14L, ADSS2, GTF2F2, RC3H1, LPCAT1, ITPR1, FERMT3, TMEM62, PSMB3, ALDH9A1, CAPN2, ACAP2, KDM2B, KANSL3, GOLT1B, ARAP1, STAMBP, LTB4R2,
UBE2D2, ENO2, CLN6, TRAF3IP3, MAP7D2, CYP20A1, DENR, TMEM33, FXR1, DAXX, STXBP1, ASPH, RALGPS2, AGPS, IBTK, PAWR, MYDGF, ENOSF1, TTC9C, SLC25A40, PPP1R12A, STK3, COTL1, CARS2, CHCHD6,
B3GNT2

Gene set: RT4_URINARY_TRACT
Bladder Urothelial Carcinoma cell line (Cancer Cell Line Encyclopedia)
Link: https://depmap.org/portal/cell_line/RT4_URINARY_TRACT
